Gene list: corpuscles of Stannius
Species: Danio rerio
Database: FishEnrichr library Phenotype GeneRIF Predicted zscore
Set type: genes predicted for the term from their co-expression with genes already linked to it

Genes (36):
- lmx1bb (LIM homeobox transcription factor 1, beta b)
- tgfb1a (transforming growth factor, beta 1a)
- tnni1a (troponin I type 1a (skeletal, slow))
- pax2a (paired box 2a)
- fosl2 (FOS like 2, AP-1 transcription factor subunit)
- fosab (Fos proto-oncogene, AP-1 transcription factor subunit b)
- ifng1r (interferon gamma related)
- scube1 (signal peptide, CUB domain, EGF-like 1)
- gdnfa (glial cell derived neurotrophic factor a)
- abrab (actin binding Rho activating protein b)
- slc4a2a (solute carrier family 4 member 2a)
- tmsb4x (thymosin beta 4 X-linked)
- ren (renin)
- ldb2a (LIM domain binding 2a)
- aicda (activation induced cytidine deaminase)
- smad7 (SMAD family member 7)
- smad9 (SMAD family member 9)
- rxfp1 (relaxin family peptide receptor 1)
- mul2 (mitochondrial E3 ubiquitin protein ligase 2)
- wnt2ba (wingless-type MMTV integration site family, member 2Ba)
- draxina (dorsal inhibitory axon guidance protein a)
- atp1a1a.5 (ATPase Na+/K+ transporting subunit alpha 1a, tandem duplicate 5)
- pth4 (parathyroid hormone 4)
- opn4xb (opsin 4xb)
- edn1 (endothelin 1)
- pdgfrb (platelet-derived growth factor receptor, beta polypeptide)
- ascl1a (achaete-scute family bHLH transcription factor 1a)
- csrp1a (cysteine and glycine rich protein 1a)
- cxcl12a (C-X-C motif chemokine ligand 12a)
- slc12a3 (solute carrier family 12 member 3)
- dhh (desert hedgehog signaling molecule)
- mef2cb (myocyte enhancer factor 2cb)
- fgf5 (fibroblast growth factor 5)
- egfra (epidermal growth factor receptor a (erythroblastic leukemia viral (v-erb-b) oncogene homolog, avian))
- slc26a6l1 (solute carrier family 26 member 6, like 1)
- avpr1ab (arginine vasopressin receptor 1Ab)
